# immunodeficiency 31C

Organism: Rattus norvegicus
Source: Rat Genome Database disease ontology annotations
Evidence codes: ISO sequence orthology

A primary immunodeficiency disease characterized by onset in infancy or childhood of chronic mucocutaneous candidiasis and increased IFNG activation that has material basis in heterozygous gain of function mutation in the STAT1 gene on chromosome 2q32.2.

Genes annotated directly (3):
- Il21r (interleukin 21 receptor): ISO from ClinVar PMID:25741868
- Stat1 (signal transducer and activator of transcription 1): ISO from OMIM; ISO from ClinVar PMID:16199547
- Tnr (tenascin R): ISO from ClinVar PMID:25741868

Identifier: DOID:0111946
Synonyms: autoimmune enteropathy and endocrinopathy-susceptibility to chronic infections syndrome; autosomal dominant immunodeficiency 31C; CANDF7; familial candidiasis 7; IMD31C
Parent terms: is a autosomal dominant disease; is a chronic mucocutaneous candidiasis; is a primary immunodeficiency disease
